Organism: Homo sapiens
Source: ChEA3 tissue library, other lower GI
Content: genes co-expressed with the factor in samples of this tissue

Co-expressed genes (300):
DGAT2L7P, IGSF23, CEACAM18, CASP16P, PEPD, AKR7A3, CIMAP2, NHERF4, SERPINA12, TKFC, SFRP5, LTK, RAB17, APOBEC1, DQX1, HAPLN4, TMEM132E, ABCG5, TMEM253, C11orf86, ADI1, RP11-644F5.15, ZNF488, FBP1, CDC42BPG,
GPRIN2, TMEM82, ZBTB7B, CREB3L3, GGN, SSUH2, SLC51B, BEGAIN, SLC2A5, CBR1, SLC5A9, PPP1R14D, CYP2D6, KIFC3, KRT2, PDX1, GEMIN8P4, SIGLEC12, ERICH4, NGEF, C1QTNF12, TMEM150B, RAPGEFL1, CAPN13, SLURP1,
NR1I2, ACY3, SCAMP5, TRIM15, RBP3, PRKCD, ALS2CL, TRAF4, HEBP1, DGAT1, CMBL, OSGIN1, AKR1B10, Z69890.1, PCK2, AKR7L, AKR1C3, ABCG8, ZIC3, ASPDH, NPC1L1, GNG13, ESRRA, ACTG1P22, C1orf115,
CCL15, LMTK1, PRAP1, SLC39A4, TM4SF5, VILL, EPS8L3, TM6SF2, BAIAP2L2, CPNE6, CRNN, SPRR3, GATA4, CCDC63, MTCO1P45, SMIM24, SLC13A2, CTD-2085J24.5, NAGS, ARHGEF16, ELL3, ACADS, RP3-477M7.6, NR0B2, SHMT1,
MTND4LP1, HIP1R, MTND2P13, MYO1A, MTCO1P7, MTND6P19, SPATA31E2P, RP11-47A17.2, SPRR2A, CYP4F12, SPACA4, MTCO3P27, NAT2, CRYBG2, SLC46A1, KRT78, MTCO1P46, RP11-263C16.2, MIGA2, PTK6, SPRR1B, IL17RE, TREHP1, FABP1, CRCT1,
AL135787.1, TSPO2, GUCA2B, DHRS11, MTND4P6, KHK, MLXIPL, SLC25A20, TMEM74B, TRIM10, ACY1, MTND4P21, CARD10, TBX10, SULT4A1, KRT72, EVPLL, TMEM25, PRKCZ, CDHR2, ITPKA, SLC5A11, GPT, RP11-43P8.2, SLC28A1,
CENPVL3, AC098614.1, HACL1, RP11-646I19.1, NR5A1, GLTPD2, MTCYBP4, RPS6KA1, BRME1, NEU2, SPRR1A, EXOC3L4, GUCD1, PHGR1, PLA2G2E, SFTPC, MTND5P29, RP11-74B21.1, BPIFA1, CHP2, RP11-927P21.4, CYP11B1, LHB, SUCLG1, MAB21L4,
KRT8P38, MYO15B, CKMT1B, PARP12, MTCO1P3, IVL, HECTD3, SGK2, CIDEC, MTND5P4, RP11-293B20.2, INPP5J, MARK2P13, CBLC, PNLIPRP2, PLCB3, TPRN, FAM3B, DGKQ, PRR15L, INS, GPR35, PTGR1, UNC93B7, EPS8L2,
REXO1L6P, SDHB, SCARB1, SLC25A5, ELMO3, SMPD3, MISP, DHDH, CRYL1, ANO9, APOC3, PTPRH, SLC9A3P2, SDCBP2, SLC2A7, MGAT4B, CYP4F36P, CLDN15, OSBPL7, GBA3, REEP6, EEPD1, CGN, TM4SF4, SEPHS2,
PFKFB4, RASL11A, SLC16A5, CIDEB, SLC25A1P1, B3GNT8, CYP11B2, HAPLN2, TTC7A, FBXL6, RBP2, HTATIP2, RP11-404E12.1, RP11-1281K21.10, AC087651.1, CTD-2014B16.1, LRIT1, MTND3P25, KCNK5, GSDMB, GATA5, ZFYVE28, MICALL2, MTFR1L, SLC25A4,
MTCO1P12, PCYT2, DOK4, KLKB1, ARL14, MROH6, CES2, ACSS2, PPP1R16A, ZMYND15, CDKN2B, TRIM3, GDPD2, CARMIL3, SFTPA1, EPB41L4B, S100A14, MTND1P27, BAK1, ATG4D, RP11-336A10.7, AQP12A, TLDC2, ACO2, DDC,
PEBP1, SPRR2E, GALNT6, OTOP3, ASB5, CHAD, RP11-1149M3.2, SEMA6C, KLC4, ACBD4, GRAMD4, SFTPA2, OMP, RNPEP, CC2D1A, SLC6A13, NHERF1, PDXP, FKBP1B, NKX2-1, ENTPD8, OR56B3P, RGS2, DEPDC7, KRT20

Transcription factor: TIGD3 (tigger transposable element derived 3)
